Monoatomic Cation Transport (GO:0006812)
Homo sapiens, Enrichr library GO Biological Process 2026

Set type: genes annotated to a Gene Ontology biological process
Resource: http://www.geneontology.org/

Genes (48):
ABCC9, ATP10D, ATP1A2, CALHM1, CHRNB1, CLDN16, CNGA1, CNGA2, CNGA3, CNGA4, CNGB1, CNGB3, GRIN1, GRIN2A, GRIN2B, GRIN2C, GRIN2D, GRIN3A, GRIN3B, HCN4, LRP2, MCOLN1, PANX1, PANX2, PANX3,
PIEZO1, PIEZO2, PKD1L3, PKD2L1, ROMO1, SLC11A1, SLC11A2, SLC29A4, SLC30A10, SLC31A1, SLC39A1, SLC41A1, SLC41A2, SLC7A1, TMEM43, TMEM63C, TRPC6, TRPM1, TRPM3, TRPM4, TRPM5, TRPM6, TRPM7
